# ZNF814 (zinc finger protein 814)

Organism: Homo sapiens
Source: ChEA3 tissue library, ovary
Content: genes co-expressed with the factor in samples of this tissue

Co-expressed genes (300):
GON4L, LGI1, ADAM29, CSPG4P12, KPNA5, KCNB1, ORC4, TRGC1, PLD5, CYP4F8, TMEM182, KIN, MBD5, RP11-10O17.1, SULT1B1, ATXN3, DIPK2B, NIFKP4, FTO, TBCK, PRMT8, PSG3, SLC71A3P, ETFBKMT, LRRC36,
NME7, GRM8, MINAR2, AGMO, ARL17B, GPM6A, SHPRH, DAPK2, MYO3B, SLC12A6, ANKRD36BP2, FAM20A, ILDR2, AC009967.3, GALT, TMEM266, OPA3, LRRC69, NKAP, CYP3A43, TMEM45A, ARHGAP15, GEMIN6, HOXB13, GABPB2,
ZNF583, TRIM22, RP11-308D16.2, CACNA1A, ABHD18, FCRL5, RP11-617J18.1, CR1, EML6, PGM5P2, TNRC6B, ZNF154, TEX101, ZNF587, PACRGL, RP5-1063M23.3, EYS, CRB1, OLAH, PEAK1, GDPGP1, NPFFR1, GSDMB, HELB, NCAPGP1,
ITGA8, CCDC90B, BOLL, CFAP54, PKD1L2, CES3, SLC26A8, RP11-381O7.3, GCM1, MS4A6A, RXRG, RASGRP3, DLEC1, FCGR2B, CYP3A5, AC010287.1, EPB41L4A, RPSAP48, ZNF302, NBPF14, CLEC1A, RPSAP36, ARL11, LRRD1, VDAC1P8,
CECR2, OR6J1, PNLIP, RPTN, SVOP, RP11-124L9.2, SLC22A9, SLC36A3, FOXP2, MS4A14, VSIG1, FRK, CPHL1P, ASXL3, AKR1C8, CCR4, INSL6, CIROZ, COL28A1, STK31, OLA1P2, KCNJ2, KB-1980E6.2, TMEM138, FLG2,
ZC3H6, DZANK1, ACBD7, SPACA7, USHBP1, DPY19L2P2, ZFYVE26, NEUROD6, RPSAP21, NFX1, EFCAB8, AC002310.17, SLC60A2P1, ZC3H13, ZC3H12D, GVINP1, ZNF382, ZCWPW2, ARHGEF38, SLC35D4, FKBP9P1, SLC7A14, ODF2L, RP11-434C1.6, ADAM32,
NUGGC, GTF2IP20, RP1-40G4P.1, GADL1, MDM4, TMEM161B, VPS13B, ERVW-1, NRAP, FPR2, DCDC1, WDPCP, RSPH10B2, TRIM73, EFCAB6, AL136097.1, ZNF662, ZFAT, MAPKAPK5, GATD1, GAPT, RAB6D, SPTB, HAO2, TRMT10B,
MPHOSPH9, AK9, CCR3, ABCC13, GOLGA8N, TRPM3, MPV17L, CSN3, STOML1, RP5-1000K24.2, HBD, TPH1, TIGD1, ATAD3C, AC016582.2, TUBE1, MTMR8, AICDA, NOSTRIN, CSAD, CYB5R4, LY6G5B, PRAMEF14, SLC22A25, DMD,
GOT2P2, MTRFR, LINC02898, CCDC141, TAS2R39, ZNF324B, BNIP3P41, CA5A, SMYD1, CCDC180, SYCP1, RP11-362F19.2, C4orf36, KIAA2012, ZNF26, DMRTC1B, FAM227B, CLVS1, HTATSF1P1, TBXA2R, AC004953.1, USP33, GML, PALMD, CD96,
NADK2, TMEM212, SAR1AP1, CSRNP3, RP11-472I20.6, TCF4, KCNK6, FAM241A, SPINK9, ABCA13, SHOX, PLEKHA3, RP11-58E21.1, COL6A5, RPL21P135, STAT4, ATAD2B, UGGT2, FUT1, ADAMTS7P4, TRIM51HP, ZNF233, MOV10L1, CCDC144BP, CFLAR,
RSPH10B, SULT1C5P, STMND1, GTF2IP12, LY9, MORC4, INO80C, PRAMEF34P, GBP1P1, ANKRD62, ZNF670-ZNF695, CATSPERB, ATCAY, RP11-635N19.2, CH17-64J14.4, ADCY10, GRIA4, RP11-346C16.1, SPDYE16, NOS1AP, WASH6P, GJB7, RP11-1221G12.2, KCNE4, HYCC2,
HNRNPA1P54, CNR2, ZNF101, GSDMA, ADAM3A, DNAH7, ZC3H11D, C12orf42, TAS2R31, PSG2, CFAP251, TRMT9B, OR1J2, ZNF552, ZNF66, CCDC88B, SPEF2, RIPPLY3, RPL32P3, FRY, CMYA5, RP11-974F13.5, RP11-114M5.1, GRM3, TOGARAM2
